SZT2
Homo sapiens, Harmonizome dataset Pathway Commons Protein-Protein Interactions

seizure threshold 2 homolog (mouse). The protein encoded by this gene is expressed in the brain, predominantly in the parietal and frontal cortex as well as in dorsal root ganglia. It is localized to the peroxisome, and is implicated in resistance to oxidative stress. It likely functions by increasing superoxide dismutase (SOD) activity, but itself has no direct SOD activity. Studies in mice show that this gene confers low seizure threshold, and may also enhance epileptogenesis. [provided by RefSeq, Jun 2011] (NCBI Entrez Gene Database, 23334)

Link: http://www.ncbi.nlm.nih.gov/gene/23334
Set type: interacting protein
Association: protein-protein associations from low-throughput or high-throughput protein-protein interaction data
Measurement: association by data aggregation

Genes (2):
- RAD23A (RAD23 nucleotide excision repair protein A)
- UBC (ubiquitin C)
